achromatopsia 2
Rattus norvegicus, Alliance of Genome Resources disease annotations

An achromatopsia that has material basis in homozygous or compound heterozygous mutation in the CNGA3 gene on chromosome 2q11.

Identifier: DOID:0110007
Synonyms: ACHM2; CNGA3-RELATED RETINOPATHY; RMCH2; Rod monochromacy 2; Rod monochromatism 2; total color blindness
Parent terms: is a autosomal recessive disease; is a achromatopsia
Evidence codes: IEA electronic annotation

Associated genes (1):
- Cnga3 (cyclic nucleotide gated channel subunit alpha 3): implicated via orthology, IEA based on CNGA3 (Hsa), Cnga3 (Mmu)
